GO term: ryanodine-sensitive calcium-release channel activity
Species: Xenopus laevis
Database: Gene Ontology annotations
Description: Enables transmembrane transfer of calcium ions from an intracellular store to the cytosol on induction by increased calcium concentration and is sensitive to the plant alkaloid ryanodine.
Identifier: GO:0005219
Parent terms: is a calcium-induced calcium release activity
Aspect: molecular function
Evidence codes: IEA electronic annotation

Genes annotated directly (2):
- ryr3.L (ryanodine receptor 3 L homeolog): enables, IEA
- ryr1.L (ryanodine receptor 1 (skeletal) L homeolog): enables, IEA
